# extrinsic component of external side of plasma membrane

Organism: Homo sapiens
Source: Harmonizome dataset GO Cellular Component Annotations
Set type: cellular component
Association: gene-cellular component associations from curated gene annotations
Measurement: association by literature curation

The component of a plasma membrane consisting of gene products and protein complexes that are loosely bound to its external surface, but not integrated into the hydrophobic region. (Gene Ontology, GO_0031232)

Genes (7):
- APOE (apolipoprotein E)
- ARSA (arylsulfatase A)
- CUBN (cubilin)
- FCN1 (ficolin 1)
- PCSK9 (proprotein convertase subtilisin/kexin type 9)
- PLG (plasminogen)
- SERPINE2 (serpin family E member 2)

Link: http://amigo.geneontology.org/amigo/term/GO:0031232
